Structure: embryonic dorsal apodeme
Species: Drosophila melanogaster
Database: Alliance of Genome Resources curated wild-type expression
Description: Dorsal halve of an embryonic apodeme. The discontinuity between dorsal and ventral halves is visible on a lateral view.
Identifier: FBbt:00005745
Parent terms: is a apodeme; is a dorsal ectoderm derivative

Genes expressed here (45):
- CG4576 (uncharacterized protein): (embryonic stage 16, RNA in situ); (embryonic stage 13, RNA in situ); 2 more
- Cpr78Cb (Cuticular protein 78Cb): (embryonic stage 16, RNA in situ); (embryonic stage 14, RNA in situ); 2 more
- CG1368 (uncharacterized protein): (embryonic stage 15, RNA in situ); (embryonic stage 13, RNA in situ); 2 more
- Rab23 (Rab23): (embryonic stage 14, RNA in situ); (embryonic stage 16, RNA in situ); 2 more
- CG10591 (uncharacterized protein): (embryonic stage 16, RNA in situ); (embryonic stage 14, RNA in situ); 2 more
- Rtnl1 (Reticulon-like1): (embryonic stage 13, RNA in situ); (embryonic stage 14, RNA in situ); 2 more
- ft (fat): (embryonic stage 13, RNA in situ); (embryonic stage 14, RNA in situ); 2 more
- Moe (Moesin): (embryonic stage 16, RNA in situ); (embryonic stage 13, RNA in situ); 2 more
- nolo (no long nerve cord): (embryonic stage 14, RNA in situ); (embryonic stage 13, RNA in situ); 2 more
- eya (eyes absent): (embryonic stage 14, RNA in situ); (embryonic stage 15, RNA in situ); 2 more
- drm (drumstick): (embryonic stage 16, RNA in situ); (embryonic stage 14, RNA in situ); 2 more
- CG4115 (uncharacterized protein): (embryonic stage 13, RNA in situ); (embryonic stage 14, RNA in situ); 2 more
- tx (taxi): (embryonic stage 15, RNA in situ); (embryonic stage 16, RNA in situ); 2 more
- scrib (scribble): (embryonic stage 15, RNA in situ); (embryonic stage 16, RNA in situ); 2 more
- Tsp (Thrombospondin): (embryonic stage 16, RNA in situ); (embryonic stage 13, RNA in situ); 2 more
- CG9747 (uncharacterized protein): (embryonic stage 16, RNA in situ); (embryonic stage 13, RNA in situ); 2 more
- cold (coiled): (embryonic stage 15, RNA in situ); (embryonic stage 13, RNA in situ); 2 more
- ken (ken and barbie): (embryonic stage 15, RNA in situ); (embryonic stage 16, RNA in situ); 2 more
- tkv (thickveins): (embryonic stage 15, RNA in situ); (embryonic stage 13, RNA in situ); 2 more
- Sema5c (Semaphorin 5c): (embryonic stage 13, RNA in situ); (embryonic stage 16, RNA in situ); 2 more
- Lrt (Leucine-rich tendon-specific protein): (embryonic stage 14, RNA in situ); (embryonic stage 15, RNA in situ); 2 more
- Amph (Amphiphysin): (embryonic stage 15, RNA in situ); (embryonic stage 13, RNA in situ); 2 more
- CG3588 (uncharacterized protein): (embryonic stage 13, RNA in situ); (embryonic stage 14, RNA in situ); 2 more
- milt (milton): (embryonic stage 13, RNA in situ); (embryonic stage 14, RNA in situ); 2 more
- Chd64 (Chd64): (embryonic stage 13, RNA in situ); (embryonic stage 15, RNA in situ); 2 more
- Dg (Dystroglycan): (embryonic stage 13, RNA in situ); (embryonic stage 14, RNA in situ); 2 more
- B-H1 (BarH1): (embryonic stage 16, RNA in situ); (embryonic stage 15, RNA in situ); 2 more
- how (held out wings): (embryonic stage 13, RNA in situ); (embryonic stage 14, RNA in situ); 2 more
- Sgsh (N-sulfoglucosamine sulfohydrolase): (embryonic stage 14, RNA in situ); (embryonic stage 15, RNA in situ); 2 more
- Sdc (Syndecan): (embryonic stage 14, RNA in situ); (embryonic stage 15, RNA in situ); 2 more
- CG32037 (uncharacterized protein): (embryonic stage 16, RNA in situ); (embryonic stage 14, RNA in situ); 2 more
- odd (odd skipped): (embryonic stage 16, RNA in situ); (embryonic stage 13, RNA in situ); 2 more
- capu (cappuccino): (embryonic stage 13, RNA in situ); (embryonic stage 16, RNA in situ); 2 more
- CG9717 (uncharacterized protein): (embryonic stage 16, RNA in situ); (embryonic stage 13, RNA in situ); 2 more
- bond (james bond): (embryonic stage 16, RNA in situ); (embryonic stage 15, RNA in situ); 2 more
- Tsp42Ei (Tetraspanin 42Ei): (embryonic stage 14, RNA in situ); (embryonic stage 13, RNA in situ); 2 more
- betaTub56D (beta-Tubulin at 56D): (embryonic stage 14, in situ reporter) PMID:8408299
- CG42342 (uncharacterized protein): (embryonic stage 15, RNA in situ); (embryonic stage 13, RNA in situ); 2 more
- CG5002 (uncharacterized protein): (embryonic stage 15, RNA in situ); (embryonic stage 16, RNA in situ); 2 more
- emc (extra macrochaetae): (embryonic stage 16, RNA in situ); (embryonic stage 14, RNA in situ); 2 more
- CG12075 (uncharacterized protein): (embryonic stage 16, RNA in situ); (embryonic stage 14, RNA in situ); 2 more
- smash (smallish): (embryonic stage 14, RNA in situ); (embryonic stage 15, RNA in situ); 2 more
- CG14626 (uncharacterized protein): (embryonic stage 13, RNA in situ); (embryonic stage 16, RNA in situ); 2 more
- Ude (Uracil-DNA degrading factor): (embryonic stage 13, RNA in situ); (embryonic stage 15, RNA in situ); 2 more
- Doc1 (Dorsocross1): (embryonic stage 15, RNA in situ); (embryonic stage 14, RNA in situ); 2 more
